Organism: Caenorhabditis elegans
Source: WormEnrichr library Anatomic Associations WormBase 2018
Set type: genes associated with an anatomical structure

Genes (18):
mes-3, nhr-2, scc-1, egl-18, sun-1, plp-1, cnd-1, elt-6, mrg-1, ten-1, ref-1, inx-3, ceh-43, unc-40, sdz-36, sdz-4, sdz-33, ceh-13

Gene list: ABplpp(WBbt:0006353)
